Organism: Homo sapiens
Source: Alliance of Genome Resources disease annotations
Evidence codes: IAGP association of genotype and phenotype; IDA direct assay; IEP expression pattern

Associated genes (6):
- COMT (catechol-O-methyltransferase): implicated, IDA PMID:24902721
- CHRM5 (cholinergic receptor muscarinic 5): implicated, IAGP PMID:17608938
- ABCB1 (ATP binding cassette subfamily B member 1): implicated, IAGP PMID:19625010
- ACHE (acetylcholinesterase (Yt blood group)): implicated, IAGP PMID:31129131; IDA PMID:31129131
- HCRT (hypocretin neuropeptide precursor): marker, IEP PMID:22846875
- NRG1 (neuregulin 1): implicated, IAGP PMID:22520967

Disease: cannabis dependence
A drug dependence that involves the continued use of cannabis despite problems related to use of the substance.
Identifier: DOID:1849
Synonyms: marijuana dependence
Parent terms: is a hallucinogen dependence
